regulation of telomere maintenance
Macaca mulatta, Gene Ontology annotations

Any process that modulates the frequency, rate or extent of a process that affects and monitors the activity of telomeric proteins and the length of telomeric DNA.

Identifier: GO:0032204
Parent terms: is a regulation of chromosome organization; is a regulation of DNA metabolic process
Regulates: regulates telomere maintenance
Child terms with annotated genes: negative regulation of telomere maintenance (29); positive regulation of telomere maintenance (34); regulation of telomere maintenance via recombination (1); regulation of telomere capping (13); regulation of telomere maintenance via telomere lengthening (28); regulation of t-circle formation (5); regulation of telomere maintenance in response to DNA damage (12); regulation of telomeric loop disassembly (4)
Aspect: biological process
Evidence codes: IBA biological aspect of ancestor; IEA electronic annotation; ISS sequence or structural similarity

Genes annotated directly (2):
- MYC (MYC proto-oncogene, bHLH transcription factor): involved in, IEA; ISS
- YLPM1 (YLP motif containing 1): involved in, IBA

Genes annotated directly: involved in, IEA (10):
CITED1 ERCC1 MCRS1 SLX1A SMG1 SMG5 SMG6 TERF2 TERF2IP UPF1

Further genes annotated to more specific terms (49):
HNRNPU, INO80, FBXO4, YY1, INO80C, TNKS, GNL3, PPP1R10, ERCC4, NAT10, ANKRD66, ATM, TERF1, NBN, CTC1, CCT2, PML, GNL3L, MRE11, ATRX, TFPT, MAPK1, RTEL1, TNKS2, NFRKB,
SOX7, STN1, HNRNPA1, INO80D, NABP2, EXOSC10, SLX4, MAPK3, ACD, DCP2, CCT7, SIRT6, TINF2, DHX36, PARN, ACTL6A, XRCC5, XRCC1, CDK3, POT1, PIF1, TP53, RUVBL1, RAD50
